Set: Deep fiber
Species: Homo sapiens
Database: Enrichr library Jensen COMPARTMENTS
Set type: proteins located in a subcellular compartment
Resource: http://compartments.jensenlab.org/

Genes (11):
BBS2 TP63 PTPA NOTCH1 NEXN ELL NPS WWC2 IFNA1 DNASE2 MYH6
